Organism: Rattus norvegicus
Source: PathWhiz, Enrichment Map gene sets
Note: members projected from human orthologs

Genes (4):
- Gnaq (G protein subunit alpha q)
- Itpr1 (inositol 1,4,5-trisphosphate receptor, type 1)
- Plcb1 (phospholipase C beta 1)
- Prkca (protein kinase C, alpha)

Pathway: Activation of PKC Through G Protein-Coupled Receptor
Identifier: PW000726
